Organism: Homo sapiens
Source: Probes & Drugs

Targets (4):
- KMT2A (lysine methyltransferase 2A): biochemical pActivity 4.55
- MEN1 (menin 1): biochemical pActivity 4.55
- SLC6A2 (solute carrier family 6 member 2): biochemical pActivity 5.67
- SLC6A3 (solute carrier family 6 member 3): biochemical pActivity 6.24

Compound: DIFENPIRAMIDE
